X-linked Aarskog syndrome
Xenopus tropicalis, Alliance of Genome Resources disease annotations

A syndromic X-linked intellectual disability affects a person's height, muscles, skeleton, genitals, and appearance of the face.

Identifier: DOID:6683
Synonyms: Greig's syndrome
Parent terms: is a syndromic X-linked intellectual disability; is a X-linked recessive disease; is a Aarskog syndrome
Evidence codes: IEA electronic annotation

Associated genes (4):
- fgd1 (FYVE, RhoGEF and PH domain containing 1): implicated via orthology, IEA based on FGD1 (Hsa), exc-5 (Cel)
- fgd3 (FYVE, RhoGEF and PH domain containing 3): implicated via orthology, IEA based on exc-5 (Cel)
- fgd4 (FYVE, RhoGEF and PH domain containing 4): implicated via orthology, IEA based on exc-5 (Cel)
- fgd6 (FYVE, RhoGEF and PH domain containing 6): implicated via orthology, IEA based on exc-5 (Cel)
